# Overnutrition

Organism: Homo sapiens
Source: Harmonizome dataset DISEASES Curated Gene-Disease Association Evidence Scores 2025
Set type: disease
Association: gene-disease associations by integrating evidence from manual literature curation
Measurement: association by literature curation

Updated outdated UMLS CUI. (Human Disease Ontology, DOID_654)

Genes (65):
- TRIM32 (tripartite motif containing 32)
- LIPE (lipase E, hormone sensitive type)
- NTRK2 (neurotrophic receptor tyrosine kinase 2)
- BBIP1 (BBSome interacting protein 1)
- ENPP1 (ectonucleotide pyrophosphatase/phosphodiesterase 1)
- ENPP2 (ectonucleotide pyrophosphatase/phosphodiesterase 2)
- DYRK1B (dual specificity tyrosine phosphorylation regulated kinase 1B)
- PPARG (peroxisome proliferator activated receptor gamma)
- MC4R (melanocortin 4 receptor)
- ADIPOQ (adiponectin, C1Q and collagen domain containing)
- IFT74 (intraflagellar transport 74)
- FTO (FTO alpha-ketoglutarate dependent dioxygenase)
- CEP290 (centrosomal protein 290)
- LEPR (leptin receptor)
- IFT172 (intraflagellar transport 172)
- POMC (proopiomelanocortin)
- IFT27 (intraflagellar transport 27)
- ADRB3 (adrenoceptor beta 3)
- MRAP2 (melanocortin 2 receptor accessory protein 2)
- PNPLA3 (patatin like domain 3, 1-acylglycerol-3-phosphate O-acyltransferase)
- CELA2A (chymotrypsin like elastase 2A)
- NR0B2 (nuclear receptor subfamily 0 group B member 2)
- WDPCP (WD repeat containing planar cell polarity effector)
- BBS12 (Bardet-Biedl syndrome 12)
- BBS10 (Bardet-Biedl syndrome 10)
- BBS7 (Bardet-Biedl syndrome 7)
- BBS4 (Bardet-Biedl syndrome 4)
- BBS5 (Bardet-Biedl syndrome 5)
- BBS2 (Bardet-Biedl syndrome 2)
- BBS1 (Bardet-Biedl syndrome 1)
- BBS9 (Bardet-Biedl syndrome 9)
- UCP3 (uncoupling protein 3)
- UCP1 (uncoupling protein 1)
- CARTPT (CART prepropeptide)
- KIF7 (kinesin family member 7)
- TMEM67 (transmembrane protein 67)
- SLC6A14 (solute carrier family 6 member 14)
- ALMS1 (ALMS1 centrosome and basal body associated protein)
- TTC21B (tetratricopeptide repeat domain 21B)
- ARL6 (ARF like GTPase 6)
- RETN (resistin)
- AFF4 (ALF transcription elongation factor 4)
- SDCCAG8 (SHH signaling and ciliogenesis regulator SDCCAG8)
- MAGEL2 (MAGE family member L2)
- ADCY3 (adenylate cyclase 3)
- PCSK1 (proprotein convertase subtilisin/kexin type 1)
- CNR1 (cannabinoid receptor 1)
- KIDINS220 (kinase D interacting substrate 220)
- HDAC8 (histone deacetylase 8)
- CPE (carboxypeptidase E)
- LZTFL1 (leucine zipper transcription factor like 1)
- CEP19 (centrosomal protein 19)
- TUB (TUB bipartite transcription factor)
- GNAS (GNAS complex locus)
- TTC8 (tetratricopeptide repeat domain 8)
- LEP (leptin)
- EIF2S3 (eukaryotic translation initiation factor 2 subunit gamma)
- MKS1 (MKS transition zone complex subunit 1)
- LAS1L (LAS1 like ribosome biogenesis factor)
- INPP5E (inositol polyphosphate-5-phosphatase E)
- MKKS (MKKS centrosomal shuttling protein)
- CCDC28B (coiled-coil domain containing 28B)
- ASIP (agouti signaling protein)
- AGRP (agouti related neuropeptide)
- VPS13B (vacuolar protein sorting 13 homolog B)
